STAG2
Homo sapiens, miEAA, NPInter mature

microRNAs (100):
hsa-miR-361-3p, hsa-miR-219a-1-3p, hsa-miR-889-3p, hsa-miR-144-3p, hsa-miR-10b-3p, hsa-miR-551b-3p, hsa-miR-875-3p, hsa-miR-4311, hsa-miR-922, hsa-miR-4307, hsa-miR-548e-3p, hsa-miR-124-3p, hsa-miR-545-3p, hsa-miR-136-3p, hsa-miR-30c-1-3p, hsa-miR-338-3p, hsa-miR-548n, hsa-miR-16-2-3p, hsa-miR-411-3p, hsa-miR-3117-3p, hsa-miR-520d-3p, hsa-miR-3145-3p, hsa-miR-491-3p, hsa-miR-629-3p, hsa-miR-21-3p,
hsa-miR-590-3p, hsa-miR-513c-5p, hsa-miR-613, hsa-miR-576-3p, hsa-miR-548x-3p, hsa-miR-524-3p, hsa-miR-3144-3p, hsa-miR-1321, hsa-miR-101-3p, hsa-miR-34a-3p, hsa-miR-7-1-3p, hsa-miR-4257, hsa-miR-543, hsa-miR-302c-3p, hsa-miR-410-3p, hsa-miR-30b-3p, hsa-miR-299-3p, hsa-miR-888-3p, hsa-miR-548a-3p, hsa-miR-369-3p, hsa-miR-1197, hsa-miR-429, hsa-miR-300, hsa-miR-466, hsa-miR-616-3p,
hsa-miR-561-3p, hsa-miR-548t-5p, hsa-miR-935, hsa-miR-200c-3p, hsa-miR-194-5p, hsa-miR-548f-3p, hsa-miR-373-3p, hsa-miR-651-5p, hsa-miR-135b-3p, hsa-miR-2115-3p, hsa-miR-548g-3p, hsa-miR-655-3p, hsa-miR-3137, hsa-miR-132-3p, hsa-miR-383-5p, hsa-miR-570-3p, hsa-miR-20b-3p, hsa-miR-380-3p, hsa-miR-770-5p, hsa-miR-206, hsa-miR-1183, hsa-miR-1-3p, hsa-miR-514b-3p, hsa-miR-569, hsa-miR-641,
hsa-miR-4272, hsa-miR-1283, hsa-miR-379-3p, hsa-miR-195-3p, hsa-miR-212-3p, hsa-miR-3163, hsa-miR-193b-3p, hsa-miR-182-3p, hsa-miR-30e-3p, hsa-miR-626, hsa-miR-1323, hsa-miR-2053, hsa-miR-381-3p, hsa-miR-3143, hsa-miR-30d-3p, hsa-miR-186-3p, hsa-miR-3123, hsa-miR-30a-3p, hsa-miR-4263, hsa-miR-7-2-3p, hsa-miR-607, hsa-miR-1302, hsa-miR-2054, hsa-miR-4298, hsa-miR-200b-3p
